Disease: Chronic Mesangial Proliferative Glomerulonephritis
Species: Rattus norvegicus
Database: Rat Genome Database disease ontology annotations
Description: Chronic inflammation of the renal glomeruli characterized histologically by proliferation of MESANGIAL CELLS and increase in the MESANGIAL EXTRACELLULAR MATRIX.
Identifier: DOID:9005665
Synonyms: Chronic nephritic syndrome, diffuse mesangial proliferative glomerulonephritis; PGN - Chronic mesangial proliferative glomerulonephritis
Parent terms: is a mesangial proliferative glomerulonephritis
Child terms with annotated genes: membranoproliferative glomerulonephritis (38)
Evidence codes: IEP expression pattern

Genes annotated directly (2):
- Cx3cl1 (C-X3-C motif chemokine ligand 1): IEP PMID:12028445
- Cx3cr1 (C-X3-C motif chemokine receptor 1): IEP PMID:12028445

Further genes annotated to more specific terms (38):
Tlr9, Prf1, Ccn2, Cfi, C3, Foxf1, Tlr11, Tlr6, Dgke, F5, Tlr8, Sox18, Cxcr1, Fn1, Cfb, Pfn1, Cfh, Tlr4, Cdkn1b, Ccr6, Tlr7, Tlr1, Sparc, Ep300, Pon1,
Ccl2, Edn1, Tlr5, Il1b, Tslp, Tlr2, Angpt2, C1qa, Cdk2, Myoc, Alb, Inf2, Tgfbr2
